Organism: Homo sapiens
Source: Harmonizome dataset CCLE Cell Line Gene CNV Profiles
Set type: cell line
Association: gene-cell line associations by copy number variation of gene across cell lines
Measurement: copy number variation by microarray

High copy number (713):
TNFRSF17, NTM, ID4, MBOAT1, FERD3L, TWIST1, EMP2, TEKT5, ATF7IP2, PRPS1L1, SNX13, AGR2, TSPAN13, BZW2, ANKMY2, SOSTDC1, LRRC72, GPX6, ZSCAN23, SCAND3, GPX5, ZSCAN12, OR11A1, OR12D2, OR2H1,
OR10C1, OR14J1, MOG, OR5V1, HLA-F, MAS1L, ZFP57, GABBR1, OR12D3, UBD, TRIM27, IFITM4P, HLA-F-AS1, LOC401242, HLA-G, LOC100129636, OR2B3, OR2W1, ZNF311, LINC01015, OR2H2, SNORD32B, OR2J3, HCG4, LOC554223,
MIR4718, PRL, HDGFL1, NBAT1, FAT4, MIR2054, LITAF, RSL1D1, GSPT1, CPPED1, LOC642366, ZKSCAN4, NKAPL, ZSCAN26, ZSCAN9, TOB2P1, ZKSCAN3, ZSCAN31, PGBD1, LOC100131289, H2AC13, H2AC14, H2BC13, H3C10, H2BC14,
H4C11, H2AC15, H4C12, H2BC15, SOCS1, TNP2, PRM2, PRM3, PRM1, DEXI, TVP23A, NUBP1, CIITA, CLEC16A, LOC613037, CORO1A, SHISA9, AGR3, AHR, WDR36, CTF1, FBXL19-AS1, BCL7C, MIR762, MIR4519,
ORAI3, FBXL19, ATP5PB, TRIM31, TRIM10, TRIM15, TRIM40, TRIM26, HLA-L, RNF39, PPP1R11, POLR1H, HLA-J, HCG9, POLR1HASP, C1orf210, FIMP1, ALDOA, TLCD3B, HIRIP3, DOC2A, INO80E, TAOK2, TMEM219, ZKSCAN2,
OR2J2, RMI2, TXNDC11, SNN, ISL1, RBM24, FAM8A1, CAP2, STMND1, ZNF165, ZSCAN12P1, ZKSCAN8, ZSCAN16, OR2B6, H2AC16, H1-5, H3C11, H4C13, MAPK3, GDPD3, YPEL3, TBX6, PPP4C, CD24, SOX4,
MIR4721, TUFM, SLC7A5P1, SPN, QPRT, C16orf54, MUCL3, MUC21, CARHSP1, MUC22, LOC730183, LOC100862671, E2F3, ATXN2L, ZNF646, ZNF668, PRSS53, VKORC1, STX1B, HSD3B7, SETD1A, STX4, CDKAL1, IL21R-AS1, GTF3C1,
IL21R, IL4R, GSG1L, DDR1, VARS2, SFTA2, MIR4640, GTF2H4, HCG17, HCG18, ZNF629, CRPPA, AHSP, CLUHP3, ARMC5, ZNF843, COX6A2, YBX3P1, ITGAD, SLC5A2, TGFB1I1, ITGAX, ITGAM, KRABD5, RUSF1,
BCKDK, PYDC1, ZNF267, TMEM125, PRSS8, PRSS36, PYCARD, KAT8, FUS, TRIM72, RBBP6, HCG27, POU5F1, TCF19, PSORS1C3, CD19, MIR4517, NFATC2IP, RRN3P2, RABEP2, BCAR4, XPO6, SBK1, LCMT1, LOC554206,
AQP8, LCMT1-AS2, KIF13A, KIF22, ZG16, MAZ, PRRT2, CDIPT, PAGR1, MVP, CDIPTOSP, SEZ6L2, ASPHD1, KCTD13, HDAC9, CFAP57, FLJ21408, KDM8, NSMCE1, SMG1P5, CD2BP2, CASC15, KDM3B, SZT2, CDC20,
MED8, ELOVL1, RNF40, CFAP119, PHKG2, NUP153, H3C12, OR2B2, H2AC17, H2BC17, PPCS, ZC3H7A, SNORA30, SRCAP, HAPSTR1, TMEM186, PMM2, ABAT, CDSN, PSORS1C2, C6orf15, PSORS1C1, CCHCR1, FBRS, APOBR,
CLN3, IL27, NUPR1, SGF29, SULT1A2, SULT1A1, PPIH, CCDC30, YBX1, ZNF691, LOC100129924, CLDN19, P3H1, C1orf50, SVBP, ERMAP, SLC2A1-DT, B4GALT2, CCDC24, IPO13, ATP6V0B, DPH2, ARTN, MDC1, PPP1R18,
NRM, TUBB, LOC283332, FLOT1, IER3, FAIM2, RPP21, TRIM39, TRIM39-RPP21, LARP4, EBNA1BP2, CFAP144, HLA-C, SPNS1, LAT, FLJ31662, ARHGAP17, CACNG3, C16orf82, SLC5A11, TNRC6A, ATP11A, ZNF764, ZNF785, ZNF689,
ZNF688, TBC1D10B, TIE1, MPL, SEPHS2, DCTPP1, ZMYND12, ZNF771, MYL11, SEPTIN1, RWDD3, TLCD4, HCG22, TMEM114, METTL22, SNX29, SLC2A1, SLC6A9, HYI, PTPRF, ASIC1, SMARCD1, DHX16, C6orf136, PPP1R10,
GNL1, MIR877, ATAT1, HLA-E, ABCF1, AQP2, MRPS18B, PRR3, AQP6, AQP5, CERS5, GPD1, COX14, RACGAP1, MIR1293, LIMA1, TMPRSS12, FAM186A, ATF1, DIP2B, ALG14, ZNF747, ZNF768, ACTG1P4, AMY2B,
LOC100289092, SH2B1, ATP2A1, RIMKLA, PRKCB, ZNF48, HLA-B, HCP5, MICA, DPYD-AS1, PTBP2, ATP6V1G2-DDX39B, SNORD84, NFKBIL1, ATP6V1G2, DDX39B, MCCD1, SNORD117, MICB, HCG26, TLCD4-RWDD3, LETMD1, HIGD1C, SLC11A2, KDM4A-AS1,
KDM4A, TMT1A, CCDC190, HSD17B7, ST3GAL3, KATNIP, CNN3, LOC729970, MIR4518, USP7, ITGAL, BRDT, GLMN, RPAP2, EPHX4, BTBD8, C1orf146, PRR14, HS3ST4, TP53TG3D, FOXJ3, GUCA2B, GUCA2A, NSFP1, F3,
CELA1, GALNT6, DAZAP2, BIN2, SMAGP, CSRNP2, POU6F1, TFCP2, SLC4A8, DDR2, RGS4, NALF2, SLC44A3, ABCD3, ZNF658, ABCA4, ARHGAP29, GCLM, MIR760, CCDC18, TMED5, DR1, SNORD21, LOC100131564, NUDT4B,
EVI5, GFI1, MTF2, NEGR1, LINC01012, SLAMF6, GAS6-DT, SLAMF9, IGSF9, TAGLN2, NUF2, GAS6, CASQ1, PEA15, DCAF8, PEX19, NHLH1, ATP1A2, KCNJ9, IGSF8, KCNJ10, PIGM, LINC01133, PJA1, BCAR3,
DNTTIP2, DIPK1A, RPL5, SNORA66, FNBP1L, LOC100129046, CDC7, HSP90B3P, HFM1, ZNF644, BARHL2, MIR548AE2, HIVEP3, EDN2, SLAMF7, CD84, SLAMF1, SWINGN, LINC00552, GRK1, TMEM255B, GAS6-AS1, ATP4B, CHAMP1, SUMO1P3,
NCSTN, COPA, VANGL2, BMPR1B, P2RY4, AWAT1, PDZD11, RAB41, ARR3, KIF4A, SPATA46, MIR556, MIR4654, DUSP12, CFAP126, SDHC, MPZ, LY9, PPOX, KLHDC9, NIT1, B4GALT3, USP21, DEDD, UFC1,
PFDN2, ADAMTS4, TOMM40L, APOA2, FCER1G, NR1I3, MIR5187, NDUFS2, TGFBR3, NECTIN4, ARHGAP30, TSTD1, USF1, F11R, ITLN2, LOC613038, BOLA2, LOC606724, SLX1A-SULT1A3, BOLA2B, SULT1A3, LOC388242, SLX1B-SULT1A4, SULT1A4, SLX1A,
SLX1B, TFDP1, NOS1AP, DPYD, CDC16, UPF3A, ITLN1, GRTP1, LAMP1, CUL4A, OTUD6A, AWAT2, MIR676, DCUN1D2, OLFML2B, FCRLB, SH2D1B, C1orf226, UHMK1, UAP1, SLC9D1, FCRLA, CD244, PCP4L1, SMG1P2,
CD48, ADPRHL1, EFNB1, DGAT2L6, SPIDR, MCF2L-AS1, LINC00938, PROZ, F10, F7, ARL17A, MIR30C1, MIR30E, PCID2, EDA, HSPA6, ARID2, CTTNBP2NL, RASA3, PCDHA5, PCDHA4, PCDHA7, PCDHA6, PCDHA3, PCDHA1,
PCDHA2, PCDHA8, PCDHA9, NFYC-AS1, SCMH1, STARD8, YIPF6, FCGR3A, CTPS1, SLFNL1-AS1, SLFNL1, FCGR2A, RGS5, EMB, PARP8, KCNQ4, RIMS3, CITED4, IGBP1, CRPPA-AS1, NFYC, ATP1A4, MEOX2, OPHN1, ADGRG7,
MAGI2, RPL31P11, ZNF684, OR13C5, ATF6, SNORA55, PPIEL, PABPC4, SI, HSPA7, LINGO2, MACF1, DGKB, PTPRD, TRPC5, TRPC5OS, FCGR2C, OR13C2, BMP8A, DCX, CAPN6, FCGR3B, EXO5, ALG13, AMOT,
MIR4329, CRIPTO3, CHRDL1, ZFP69, SMAP2, ZFP69B, TCTN2, HPCAL4, HEYL, NT5C1A, SERTM2, RTL9, LHFPL1, AMMECR1, MCF2L, CCL3L3, CCL3L1, ZMPSTE24, TMCO2, CCL4L1, CCL4L2, PPT1, OXCT2, PPIE, PAK3,
COL9A2, RLF, BMP8B, SPACA7, SOX1, ARGLU1-DT, LINC00443, ARGLU1, EFNB2, TRIT1, CAP1, TUBGCP3, ABHD13, SNX29P2, RTL4, TEX29, TMEM231, LINC00460, CHST5, LINC00343, MFSD2A, MYO1D, MYCL, DAOA, DAOA-AS1,
PRECSIT, ANKRD10, ARHGEF7, LIG4, ATP11AUN, UQCRB, HLA-H, ING1, RNU6-53P, MYO16-AS1, NAXD, CARS2, SV2C

Low copy number (1145):
ADPGK, SRP68, USP48, TRIM37, C12orf71, MED21, FGFR1OP2, TM7SF3, INTS13, BHLHE41, SSPN, RASSF8-AS1, H3-5, YARS2, DNM1L, ETFBKMT, DENND5B-AS1, FLJ13224, SINHCAF, DDX11, ERGIC2, ITPR2, GOLT1B, SPX, RECQL,
IAPP, CMAS, LDHB, KCNJ8, MIR4302, ETFRF1, LINC02909, IRAG2, C2CD5, STK38L, PSG5, IPO8, CAPRIN2, LINC00941, PSG4, LOC284344, HLA-DPB1, RESF1, PLPPR5, ABCC9, SYT10, PYROXD1, DTHD1, OR4D6, PTHLH,
MRPS35, REP15, MANSC4, FAM20A, LINC00499, BMAL2, FAM3D, FAR2, PHACTR3, IARS1, FGD4, AMN1, DENND5B, OVCH1, SLCO1A2, SLCO1C1, CAPZA3, PLCZ1, RERGL, MIR3974, LOC100506393, PLEKHA5, ALG10, ETNK1, MIR920,
SLCO1B7, DNAI7, ARHGAP25, AEBP2, KLHL42, WDR11, PKP2, CCDC91, BTBD1, GYS2, LINC00477, SLCO1B3, KRAS, TMTC1, PIK3C2G, UBTD2, PDE3A, PHF8, RASSF8, ETV5, MIR4476, GATB, PPFIBP1, SLCO1B1, NLRP11,
PCED1B-AS1, PCED1B, AMIGO2, MIR4698, DDX11-AS1, ANOS1, FIGNL2, ANKRD33, LMNTD1, PTPRT, TSPAN11, CDC73, EIF5AL1, SCN8A, UPK1A, UPK1A-AS1, ETV2, ZBTB32, COX6B1, TMEM147, LOC100506469, GAPDHS, ATP4A, HAUS5, RBM42,
PROSER3, LIN37, ARHGAP33, PRODH2, HSPB6, U2AF1L4, PSENEN, IGFLR1, PDCD11, SMCO2, WDR87, ZNF781, LOC644554, ZFP30, ZNF607, ZNF540, ZNF571-AS1, ZNF571, ZNF573, ZNF569, LOC284412, LRFN3, POLR2I, WDR62, NPHS1,
HCST, KMT2B, TYROBP, TBCB, COX7A1, ZNF565, ZNF146, ZNF527, ZNF875, HAMP, USF2, LSR, SUZ12P1, TSLIG3C, SPRED3, RASGRP4, GGN, PSMD8, IFNL1, IFNL2, ACP7, FFAR2, SBSN, CDC42BPA, KRTDAP,
DMKN, SLC38A2, DPF1, SOAT1, ZNF793, ZNF570, FBXO17, MRPS12, SARS2, FBXO27, LINC00662, CAPN12, THAP8, CLIP3, ALKBH6, SDHAF1, NFKBID, APLP1, KIRREL2, CAPNS1, FAM187B, VSTM1, HPN, FXYD3, SCN1B,
FXYD7, FXYD1, LGI4, ZNF792, GRAMD1A, HPN-AS1, ZNF383, PPP1R14A, SPINT2, KCNK6, YIF1B, C19orf33, CATSPERG, MIR372, MIR373, MIR371B, MIR371A, BCAT1, TFPT, GMFG, LRFN1, SYCN, NCCRP1, LGALS4, IFNL3,
LOC100128682, LOC644189, MIR516B1, MIR518A2, MIR517C, MIR522, MIR521-1, MIR519A1, MIR527, MIR520H, MIR516A1, MIR518E, TMEM86B, PPP6R1, HSPBP1, BRSK1, ZNF850, NFKBIB, CCER2, HNRNPL, ECH1, RINL, SIRT2, LGALS7B, TARM1,
TWF1, ALG10B, PRPF31, CNOT3, LENG1, NLRP4, ZNF546, PSMC4, ZNF780A, ZNF780B, DYRK1B, TSEN34, MIR4530, ZFP36, MED29, PAF1, LEUTX, SUPT5H, DLL3, TIMM50, PLEKHG2, RPS16, LGALS14, SAMD4B, CLC,
EIF3K, SYNE4, LILRB5, LILRB1, LILRA2, LILRA1, ZNF790, LILRP2, LAIR2, KIR3DX1, LAIR1, LILRA4, PTPRH, MIR5196, CDC42EP5, LENG9, TTYH1, LENG8, LGALS16, LGALS17A, EID2B, LOC100129935, EID2, SELENOV, LGALS13,
FXYD5, CACNG6, GRM7, SCGB1B2P, SCGB2B2, WTIP, ABCA13, NLRP12, LINC03103, OSCAR, NDUFA3, LOC400685, ZNF599, ZNF181, MIR641, ZNF302, KCTD15, HERC1, PAK4, MYADM, LOC100505835, ZNF784, MIR520E, MIR519E, MIR515-1,
MIR515-2, MIR523, MIR525, MIR520C, MIR520A, MIR521-2, MIR519D, MIR526A1, MIR524, MIR520F, MIR517A, MIR520B, MIR518C, MIR518B, MIR518F, MIR526B, MIR1283-1, MIR519C, MIR518D, MIR518A1, MIR1283-2, MIR519B, MIR516B2, MIR526A2, MIR516A2,
MIR519A2, SSC5D, SBK2, SBK3, ZNF628, NAT14, SHISA7, ISOC2, ZNF865, ZNF524, ZNF579, FIZ1, TMEM150B, IL11, KMT5C, COX6B2, GARIN5B, TMEM190, ZNF567, LOC728752, ZNF566, UQCRFS1, ZNF529, ZNF382, ZNF260,
REDIC1, ABCD2, EFR3A, LINC00906, SLC38A4, PLEKHF1, POP4, C19orf12, IRAK4, PUS7L, YAF2, ZCRB1, LGALS7, HNRNPA1P10, TMC4, NLRP13, MBOAT7, FBL, MAP4K1, ACTN4, LRRC4C, MIR1323, MIR498, MIR512-2, MIR512-1,
LRRK2, ZNF790-AS1, NCR1, EPS8L1, LILRB2, CD22, DNAAF3, MIR4752, PPP1R12C, SYT5, LINC00904, ZNF30, ZNF585B, ZNF585A, MIR4749, PTOV1, PDCD2L, UBA2, GPI, GARRE1, SERTAD1, SERTAD3, MIR4751, TSHZ3, CCNP,
TTC9B, HIPK4, PRX, PLD3, SCGB2B3P, FFAR1, CCDC106, EPN1, ZNF581, ZNF580, MIR517B, MIR520G, MIR520D, UBE2S, RPL28, TMEM238, FCAR, KIF21A, DBX2, MAP3K10, LILRA5, DPRX, ZNF345, LILRB4, TNNI3,
PTOV1-AS1, ZNF420, CACNG8, MIR935, CACNG7, TBC1D17, MIR4750, SIGLEC16, ZNF536, PREP, SLC7A10, CEBPA, CEBPA-DT, AKT2, CEBPG, LRP3, C19orf47, RYR1, SMIM17, ZNF470, ZNF71, U2AF2, NLRP9, KIR2DL3, VSTM2B,
ZNF461, NLRP5, URI1, RACGAP1P1, GXYLT1, GALP, NLRP8, RCN3, BLVRB, ADM5, CPT1C, MIR5088, PRMT1, BCL2L12, IRF3, SCAF1, NOSIP, PRRG2, RRAS, ZNF829, PRR12, NLRP7, LOC641367, ZNF100, FUZ,
MED25, PNKP, AKT1S1, ZFP82, LSM14A, GPATCH1, RHPN2, FAAP24, SHKBP1, ZNF835, ZFP28, BICD1, B9D2, EXOSC5, TMEM91, BCKDHA, TGFB1, ZNF284, OR4C11, IGSF11, SCAF11, ZNF493, PPHLN1, CYTH1, PRICKLE1,
PLEKHA8P1, LINC00664, FHIT, LOC284379, ZSCAN5B, CPNE8, MIA-RAB4B, RAB4B-EGLN2, EGLN2, SNRPA, RAB4B, MIA, SLC38A1, ZNF787, RPS9, ZNF444, FCGRT, ZSCAN5A, PSG3, ZNF813, MIR150, SNORD32A, SNORD34, SNORD33, RPL13A,
RPS11, SNORD35A, SNORD35B, TSKS, AP2A1, ZNF726, PSG8, CTNNA1, TNNT1, IZUMO2, SNAR-D, SNAR-B2, SNAR-B1, ZNF568, ZNF808, GP6, ZNF473, SIGLEC11, TDRD12, NUDT19, SLC7A9, RGS9BP, CHST8, LTBP4, APOE,
TOMM40, NECTIN2, ZNF582-DT, ZNF583, ZNF667-AS1, ZNF471, BCL3, CEACAM16, PRKDC, MIR4531, AXL, CEACAM19, B3GNT8, CYP2A13, ERICH4, DMAC2, CYP2S1, CYP2B7P, LOC100379224, ZNF225, ZNF224, ZNF234, ZNF331, ZNF45, ZNF155,
ZNF221, ZNF230, ZNF112, ZNF235, ZNF542P, PPIP5K1, ZNF222, ZNF223, LYPD4, DMRTC2, ARHGEF1, RPS19, CD79A, RABAC1, ATP1A3, PDCD5, LOC400684, ZNF507, DPY19L3, CEACAM8, RSPH6A, FBXO46, FLT3LG, PIH1D1, ALDH16A1,
BIRC8, FAM90A27P, VN1R4, ZNF708, ZNF681, ZNF845, ZNF430, ZNF285, MIR642B, MIR642A, ACTMAP, NUMBL, COQ8B, DKFZP434J0226, IGFL2, TPM3P9, IGSF23, ATF5, KCNC3, NAPSB, MYH14, LRRC4B, ASPDH, JOSD2, EMC10,
NR1H2, POLD1, GARIN5A, SPIB, SYT3, NAPSA, HAVCR1P1, CNTN1, ZNF43, ZNF180, ZNF229, ZNF137P, DMWD, DMPK, ZNF701, ZNF534, ZNF347, ASB2, ZIM2, PEG3-AS1, PEG3, MIMT1, GPR39, CEACAM7, CEACAM21,
CEACAM4, CBLC, ETS1, TRAPPC6A, APOC4-APOC2, RELB, CLASRP, APOC4, APOC1, GEMIN7, APOC1P1, ZNF296, PPP1R37, BCAM, APOC2, BLOC1S3, EXOC3L2, ZNF667, GIPR, SNRPD2, HNRNPUL1, QPCTL, CCDC97, ZNF226, LOC100505715,
ZNF227, ZNF233, ZNF611, ZNF600, CKMT1B, DKKL1, SLC17A7, GFY, PTH2, CEACAM3, GRIK5, ZNF574, CEACAM6, ZNF714, ZNF431, ZNF85, ZNF321P, ZNF320, CEACAM1, ANKRD27, SYMPK, NANOS2, LOC388553, SIX5, FOXA3,
IRF2BP1, MYPOP, ADAMTS20, VN1R2, ZNF738, NELL2, RPSA2, GPR4, MIR330, EML2-AS1, EML2, ITPKC, IGFL1, IGFL3, ZNF626, TMEM160, MYBPC2, ZNF254, ZNF208, MIR320E, FKRP, STRN4, SLC1A5, ZNF880, MIR643,
ZNF528, ZNF610, CLPTM1, CEACAM22P, ZNF665, IGFL4, PVR, CEACAM5, ZNF428, SRRM5, ZNF576, CADM4, NKPD1, PEPD, NOVA2, CYP2G1P, ZNF404, ZNF98, ZNF729, ZNF492, GOLGA2P9, CLEC11A, TEAD2, CD37, ZNF676,
KASH5, ZC3H4, GSK3A, ERF, ZNF526, CXCL17, ZNF677, PNMA8B, PNMA8A, PPP2R1A, ZNF836, ZNF616, ERCC1, POLR1G, PPM1N, FOSB, RTN2, ZNF765, SPTBN4, ZNF761, PPP1R13L, NPAS1, ARHGAP35, C19orf81, ERVV-2,
ERVV-1, PTGIR, DACT3, GNG8, DACT3-AS1, PRKD2, SNAR-E, AP2S1, SAE1, ZNF724, ZNF766, ZNF480, ZNF578, ZNF473CR, ZNF415, AURKC, ZNF805, ZNF460, CCDC61, MIR769, PGLYRP1, ZNF749, ZNF17, VN1R1, ETHE1,
LYPD3, ZNF575, PHLDB3, KCNN4, IRGC, SMG9, LYPD5, PLAUR, IRGQ, PINLYP, GPR32, SNORD88C, ZNF160, ZNF283, SHANK1, MIR4324, SLC6A16, MIR4323, LOC100505622, DEDD2, ZNF702P, ZNF91, ZNF816, ZNF816-ZNF321P, PPP5D1P,
KIR3DL3, VASP, CCDC8, RBMY2EP, PCAT19, ZNF614, ZNF432, RDH13, MIR3190, MIR3191, BBC3, INAFM1, ZNF675, ZNF728, HAS1, FPR1, MIR125A, MIR99B, MIRLET7E, SPACA6, ANO6, CEACAM20, ZIM3, ZNF264, DUXA,
NLGN4Y, NLGN4Y-AS1, MEIS3, ZNF304, TRAPPC2B, ZNF547, ZNF543, ZNF548, ZNF772, MIR4754, ZNF497, A1BG-AS1, A1BG, ZNF837, ZNF582, ZNF175, LINC01530, MAG, CEACAM18, SIGLEC8, SIGLEC6, TTTY10, EIF1AY, SNORD88A, SNORD88B,
ACP4, C19orf48P, CYP2F1, KLK3, CYP2B6, SIGLEC9, SIGLEC7, ZNF613, ZNF350, ZNF615, TXLNGY, BCORP1, FPR2, ZNF324B, CNFN, LIPE, TMEM145, NAPA-AS1, KPTN, NAPA, TMSB4Y, USP9Y, PPP5C, ZNF99, ZNF525,
ZNF446, DNAH17, SLC27A5, SNAR-F, KCNJ14, CYTH2, ZNF416, ZNF134, ZNF530, ZIK1, ZNF586, ZNF776, FKBP1AP1, ZNF550, ZNF549, PRG1, TEX101, CCDC9, ZNF256, GYG2P1, MARK4, CKM, FUT1, RASIP1, MAMSTR,
IZUMO1, FGF21, SELENOW, TPRX1, NOP53, SNORD23, LCE1E, USP29, DAPK1, EMP3, TMEM143, ODAD1, ZNF114, CARD8-AS1, SIGLEC17P, SIGLEC10, LOC100129083, CD33, IGLON5, SIGLECL1, CLDND2, C19orf84, VSIG10L, ETFB, NKG7,
LIM2, SLC8A2, ZSCAN22, CEP89, KLK5, KLK8, KLK9, KLK12, KLK10, KLK11, KLK14, KLK13, CTU1, RPS5, LOC646862, ZNF584, POU2F2, TMEM277P, KLK1, ZNF649, TMEM117, ITPR1, KLKP1, KLK4, CIC,
PAFAH1B3, PRR19, ZNF541, DBP, CA11, NTN5, SPHK2, RPL18, ZNF8, HIF3A, ZNF324, C5AR2, C5AR1, LMTK3, ZNF211, ZNF773, ZSCAN4, ZNF671, LOC649352, CALM3, PRKCG, TTTY14, SYNGR4, KDELR1, KLK6,
KLK7, XRCC1, HSD17B14, BCAT2, CABP5, PLA2G4C, ZNF577, NOTCH1, VRK3, ZNF274, MEGF8, ZNF544, OPA3, SPACA4, SACK1E, ZNF154, ZNF551, ZNF587, ZNF552, KIR2DL1, CD177, ZNF841, C19orf18, LOC100128398, ZSCAN1,
EHD2, CRX, REEP3, ZNF83, KCNA7, NTF4, LIN7B, CGB8, CGB5, CGB7, CGB1, CGB2, SNAR-G1, SNAR-G2, CGB3, LHB, SNRNP70, RUVBL2, C19orf73, PDZRN4, TULP2, PPP1R15A, PLEKHA4, BICRA, FPR3,
TRPM4, ZNF419, SULT2A1, TTTY13, ZNF468, ZBTB45, ASTN2, SULT2B1, ZNF587B, ZNF418, ZNF606, ELSPBP1, TTTY15, CARD8, HRC, DHX34, GYS1, DHDH, FTL, WDR88, SIGLEC12, SNAR-C3, SNAR-C4, LINC01194, ZNF814,
ZNF417, GRWD1, ZNF135, AXDND1, NUCB1, RFPL4A, GGNBP2, PIGW, ZNF329, ST8SIA1, ZSCAN18, PPFIA3, C22orf46P, SNU13, GRIN2D, BAX, BSPH1, ORM2, ZNF28, HSD17B12, ZNF257, KDM5D, RABL2B, CSDC2, PMM1,
POLR3H, XRCC6, DESI1, ACO2, KLC3, SLF2, KAZALD1, TWNK, MRPL43, SFXN3, MIR608, PDZD7, LZTS2, SEMA4G, NDUFB8, HIF1AN, WNT8B, DEFB109A, LINC00898, TMEM236

Gene list: HT1376
